Organism: Mus musculus
Source: Alliance of Genome Resources disease annotations
Evidence codes: IEA electronic annotation

Associated genes (1):
- Pus7 (pseudouridylate synthase 7): implicated via orthology, IEA based on PUS7 (Hsa), Pus7 (Dme)

Disease: intellectual developmental disorder with abnormal behavior, microcephaly, and short stature
An autosomal recessive intellectual developmental disorder that is characterized by abnormal behavior, microcephaly, and short stature and that has material basis in homozygous mutation in the PUS7 gene on chromosome 7q22.
Identifier: DOID:0081265
Synonyms: IDDABS; IDDBAS
Parent terms: is a autosomal recessive intellectual developmental disorder; is a microcephaly; is a Dwarfism
